Organism: Pseudomonas aeruginosa PAO1
Source: Gene Ontology annotations
Aspect: molecular function
Evidence codes: IEA electronic annotation

Genes annotated directly (1):
- ribF: enables, IEA

GO term: FMN adenylyltransferase activity
Catalysis of the reaction: ATP + FMN = diphosphate + FAD.
Identifier: GO:0003919
Synonyms: ATP:FMN adenylyltransferase activity
Parent terms: is a adenylyltransferase activity
